Organism: Homo sapiens
Source: Harmonizome dataset Pathway Commons Protein-Protein Interactions
Set type: interacting protein
Association: protein-protein associations from low-throughput or high-throughput protein-protein interaction data
Measurement: association by data aggregation

Genes (44):
- ARRB1 (arrestin beta 1)
- SFRP1 (secreted frizzled related protein 1)
- GNAQ (G protein subunit alpha q)
- SFRP4 (secreted frizzled related protein 4)
- GNA14 (G protein subunit alpha 14)
- GNG7 (G protein subunit gamma 7)
- CSNK1G2 (casein kinase 1 gamma 2)
- CER1 (cerberus 1, DAN family BMP antagonist)
- DKK2 (dickkopf Wnt signaling pathway inhibitor 2)
- KREMEN2 (kringle containing transmembrane protein 2)
- LRP6 (LDL receptor related protein 6)
- ARR3 (arrestin 3)
- GNG12 (G protein subunit gamma 12)
- DVL3 (dishevelled segment polarity protein 3)
- TMED5 (transmembrane p24 trafficking protein 5)
- KREMEN1 (kringle containing transmembrane protein 1)
- SFRP2 (secreted frizzled related protein 2)
- GNG3 (G protein subunit gamma 3)
- GNG10 (G protein subunit gamma 10)
- DKK1 (dickkopf Wnt signaling pathway inhibitor 1)
- DKK4 (dickkopf Wnt signaling pathway inhibitor 4)
- DVL2 (dishevelled segment polarity protein 2)
- CTNNB1 (catenin beta 1)
- PORCN (porcupine O-acyltransferase)
- GNG2 (G protein subunit gamma 2)
- GNA15 (G protein subunit alpha 15)
- ARRB2 (arrestin beta 2)
- SOST (sclerostin)
- DACT1 (dishevelled binding antagonist of beta catenin 1)
- DVL1 (dishevelled segment polarity protein 1)
- FRZB (frizzled related protein)
- GNG4 (G protein subunit gamma 4)
- GNG5 (G protein subunit gamma 5)
- GNG8 (G protein subunit gamma 8)
- GNB4 (G protein subunit beta 4)
- GNA11 (G protein subunit alpha 11)
- GNB1 (G protein subunit beta 1)
- GNB3 (G protein subunit beta 3)
- LNX1 (ligand of numb-protein X 1)
- SFRP5 (secreted frizzled related protein 5)
- LRP5 (LDL receptor related protein 5)
- GNB2 (G protein subunit beta 2)
- GNG13 (G protein subunit gamma 13)
- SAG (S-antigen visual arrestin)

Gene set: WNT8A
wingless-type MMTV integration site family, member 8A. The WNT gene family consists of structurally related genes which encode secreted signaling proteins. These proteins have been implicated in oncogenesis and in several developmental processes, including regulation of cell fate and patterning during embryogenesis. This gene is a member of the WNT gene family, and may be implicated in development of early embryos as well as germ cell tumors. Multiple alternatively spliced transcript variants have been found for this gene. [provided by RefSeq, Jul 2014] (NCBI Entrez Gene Database, 7478)
Link: http://www.ncbi.nlm.nih.gov/gene/7478
